imipramine
Homo sapiens, DSigDB

Evidence: ChEMBL activity

Targets (7):
- CYP2C9 (cytochrome P450 family 2 subfamily C member 9)
- CYP2D6 (cytochrome P450 family 2 subfamily D member 6 (gene/pseudogene)): Potency 6309.6 nM; Potency 25118.9 nM; AC50 25118.9 nM; AC50 6309.57 nM
- CYP2C19 (cytochrome P450 family 2 subfamily C member 19)
- EHMT2 (euchromatic histone lysine methyltransferase 2): Potency 25118.9 nM
- CYP1A2 (cytochrome P450 family 1 subfamily A member 2)
- CYP3A4 (cytochrome P450 family 3 subfamily A member 4)
- DRD1 (dopamine receptor D1): Potency 14125.4 nM
